# ciprofloxacin

Organism: Homo sapiens
Source: DSigDB
Evidence: approved drug, ChEMBL activity

Targets (6):
- CYP2D6 (cytochrome P450 family 2 subfamily D member 6 (gene/pseudogene))
- CYP2C19 (cytochrome P450 family 2 subfamily C member 19)
- CYP2C9 (cytochrome P450 family 2 subfamily C member 9)
- CYP1A2 (cytochrome P450 family 1 subfamily A member 2)
- HSD17B10 (hydroxysteroid 17-beta dehydrogenase 10): Potency 12589.3 nM
- CYP3A4 (cytochrome P450 family 3 subfamily A member 4)
